microRNA set: GTPase activity (GO:0003924)
Species: Mus musculus
Database: miEAA, GO Annotations indirect mature

microRNAs (253):
mmu-miR-139-5p, mmu-miR-291b-5p, mmu-miR-3089-5p, mmu-miR-3087-3p, mmu-miR-1929-5p, mmu-miR-10b-5p, mmu-miR-1198-5p, mmu-miR-10a-5p, mmu-miR-3100-3p, mmu-miR-465b-5p, mmu-miR-338-3p, mmu-miR-199a-5p, mmu-miR-491-5p, mmu-miR-669a-3-3p, mmu-miR-883a-3p, mmu-miR-592-5p, mmu-miR-195a-5p, mmu-miR-342-5p, mmu-miR-125a-3p, mmu-miR-1195, mmu-miR-5127, mmu-miR-130a-3p, mmu-miR-706, mmu-miR-323-3p, mmu-miR-26a-5p,
mmu-miR-143-3p, mmu-miR-669o-5p, mmu-miR-133a-3p, mmu-miR-759, mmu-miR-15b-5p, mmu-miR-1187, mmu-miR-5129-5p, mmu-miR-3473d, mmu-miR-466c-3p, mmu-miR-466p-3p, mmu-miR-1960, mmu-miR-1955-3p, mmu-miR-669c-5p, mmu-miR-221-3p, mmu-miR-298-5p, mmu-miR-466a-3p, mmu-miR-297b-5p, mmu-miR-466d-3p, mmu-miR-322-5p, mmu-miR-466f, mmu-miR-3059-5p, mmu-miR-664-3p, mmu-miR-3063-3p, mmu-miR-1969, mmu-miR-669b-5p,
mmu-miR-34a-5p, mmu-miR-692, mmu-miR-216b-5p, mmu-miR-17-5p, mmu-miR-3079-5p, mmu-miR-3082-3p, mmu-miR-149-5p, mmu-miR-466h-3p, mmu-miR-145a-5p, mmu-miR-1928, mmu-miR-758-3p, mmu-miR-466m-3p, mmu-miR-504-5p, mmu-miR-875-5p, mmu-miR-1a-3p, mmu-miR-466o-3p, mmu-miR-669a-3p, mmu-miR-669e-5p, mmu-miR-292a-5p, mmu-miR-9-5p, mmu-miR-24-3p, mmu-miR-205-5p, mmu-miR-329-3p, mmu-miR-3471, mmu-miR-7650-3p,
mmu-miR-3067-5p, mmu-miR-743a-3p, mmu-miR-297c-5p, mmu-miR-344e-3p, mmu-miR-1981-5p, mmu-miR-1903, mmu-miR-3473c, mmu-miR-703, mmu-miR-223-3p, mmu-miR-344d-3p, mmu-miR-190a-5p, mmu-miR-542-3p, mmu-miR-466i-5p, mmu-miR-876-5p, mmu-miR-137-3p, mmu-miR-5135, mmu-miR-410-3p, mmu-miR-34c-5p, mmu-miR-301b-3p, mmu-miR-290a-5p, mmu-miR-465a-5p, mmu-miR-3069-5p, mmu-miR-743b-3p, mmu-miR-425-5p, mmu-miR-1197-3p,
mmu-miR-363-5p, mmu-miR-882, mmu-miR-466m-5p, mmu-miR-489-3p, mmu-miR-3470b, mmu-miR-466h-5p, mmu-miR-1946b, mmu-miR-362-3p, mmu-miR-669m-5p, mmu-miR-150-5p, mmu-miR-1298-5p, mmu-miR-742-3p, mmu-miR-330-5p, mmu-miR-669j, mmu-miR-467g, mmu-miR-374c-5p, mmu-miR-125b-2-3p, mmu-miR-877-5p, mmu-miR-3964, mmu-miR-1906, mmu-miR-377-3p, mmu-miR-495-3p, mmu-miR-136-5p, mmu-miR-362-5p, mmu-miR-431-5p,
mmu-miR-544-3p, mmu-miR-449b, mmu-miR-15a-5p, mmu-miR-466b-3p, mmu-miR-3072-3p, mmu-miR-1191b-3p, mmu-miR-674-5p, mmu-miR-1191a, mmu-miR-448-3p, mmu-miR-466a-5p, mmu-miR-129-1-3p, mmu-miR-466p-5p, mmu-miR-669f-3p, mmu-miR-125b-5p, mmu-miR-224-5p, mmu-miR-1898, mmu-miR-1192, mmu-miR-7b-5p, mmu-miR-466i-3p, mmu-miR-1904, mmu-miR-3102-5p, mmu-miR-466f-5p, mmu-miR-129-5p, mmu-miR-30e-5p, mmu-miR-1941-3p,
mmu-miR-669h-3p, mmu-miR-3082-5p, mmu-miR-693-5p, mmu-miR-297b-3p, mmu-miR-335-5p, mmu-miR-297a-5p, mmu-miR-466l-5p, mmu-miR-129-2-3p, mmu-miR-339-5p, mmu-miR-376c-3p, mmu-miR-693-3p, mmu-miR-34b-3p, mmu-miR-466f-3p, mmu-miR-3085-3p, mmu-miR-467f, mmu-miR-532-5p, mmu-miR-1896, mmu-miR-1912-3p, mmu-miR-3076-5p, mmu-miR-1946a, mmu-miR-451a, mmu-miR-546, mmu-miR-883b-3p, mmu-miR-323-5p, mmu-miR-3065-5p,
mmu-miR-340-5p, mmu-miR-484, mmu-miR-1199-5p, mmu-miR-804, mmu-miR-1897-3p, mmu-miR-466q, mmu-miR-3098-3p, mmu-miR-1971, mmu-miR-301a-3p, mmu-miR-5136, mmu-miR-3074-2-3p, mmu-miR-590-3p, mmu-miR-568, mmu-miR-541-5p, mmu-miR-449c-5p, mmu-miR-1843a-5p, mmu-miR-222-3p, mmu-miR-3095-5p, mmu-miR-296-3p, mmu-miR-185-5p, mmu-miR-883b-5p, mmu-miR-3110-5p, mmu-miR-683, mmu-miR-16-5p, mmu-miR-5113,
mmu-miR-511-5p, mmu-miR-466d-5p, mmu-miR-511-3p, mmu-miR-694, mmu-miR-3084-3p, mmu-miR-669o-3p, mmu-miR-5101, mmu-miR-324-3p, mmu-miR-3473a, mmu-miR-466j, mmu-miR-327, mmu-miR-1b-5p, mmu-miR-380-5p, mmu-miR-31-5p, mmu-miR-181a-5p, mmu-miR-466n-5p, mmu-miR-669m-3p, mmu-miR-509-5p, mmu-miR-34b-5p, mmu-miR-669i, mmu-miR-760-3p, mmu-miR-342-3p, mmu-miR-207, mmu-miR-665-3p, mmu-miR-3472,
mmu-miR-134-5p, mmu-miR-19b-3p, mmu-miR-3064-5p, mmu-miR-698-3p, mmu-miR-466k, mmu-miR-466e-3p, mmu-miR-1933-5p, mmu-miR-466n-3p, mmu-miR-126a-5p, mmu-miR-669k-3p, mmu-let-7b-5p, mmu-miR-130b-3p, mmu-miR-669n, mmu-miR-709, mmu-miR-151-5p, mmu-miR-450b-3p, mmu-miR-465c-5p, mmu-miR-291a-5p, mmu-miR-466e-5p, mmu-miR-155-5p, mmu-miR-5125, mmu-miR-449a-5p, mmu-miR-1224-5p, mmu-miR-26b-5p, mmu-miR-181b-5p,
mmu-miR-299a-3p, mmu-miR-335-3p, mmu-miR-124-3p
